microRNA set: Adamts1
Species: Homo sapiens
Database: miEAA, miRTarBase mature

microRNAs (1):
- hsa-miR-144-3p
